# potassium ion import across plasma membrane

Organism: Macaca mulatta
Source: Gene Ontology annotations
Aspect: biological process
Evidence codes: IBA biological aspect of ancestor; IEA electronic annotation

The directed movement of potassium ions from outside of a cell, across the plasma membrane and into the cytosol.

Genes annotated directly (2):
- ATP1A1 (ATPase Na+/K+ transporting subunit alpha 1): involved in, IEA; IBA
- KCNJ2 (potassium inwardly rectifying channel subfamily J member 2): involved in, IEA; IBA

Genes annotated directly: involved in, IBA (14):
- KCNJ10 (potassium inwardly rectifying channel subfamily J member 10)
- KCNJ9 (potassium inwardly rectifying channel subfamily J member 9)
- ATP12A (ATPase H+/K+ transporting non-gastric alpha2 subunit)
- ATP1A4 (ATPase Na+/K+ transporting subunit alpha 4)
- KCNJ12 (potassium inwardly rectifying channel subfamily J member 12)
- KCNJ6 (potassium inwardly rectifying channel subfamily J member 6)
- ATP4A (ATPase H+/K+ transporting subunit alpha)
- KCNK9 (potassium two pore domain channel subfamily K member 9)
- KCNJ14 (potassium inwardly rectifying channel subfamily J member 14)
- KCNJ4 (potassium inwardly rectifying channel subfamily J member 4)
- KCNJ16 (potassium inwardly rectifying channel subfamily J member 16)
- KCNJ15 (potassium inwardly rectifying channel subfamily J member 15)
- KCNJ13 (potassium inwardly rectifying channel subfamily J member 13)
- ATP4B (ATPase H+/K+ transporting subunit beta)

Genes annotated directly: involved in, IEA (9):
ATP1A3, HCN2, HCN4, KCNH2, KCNJ11, KCNQ1, MRPS6, SLC12A6, SLC12A7

Genes annotated directly: involved in, IBA; IEA (7):
ATP1B1, ATP1B2, ATP1B3, KCNJ1, KCNJ3, KCNJ5, KCNJ8

Identifier: GO:1990573
Parent terms: is a potassium ion transmembrane transport; is a inorganic cation import across plasma membrane
